# Autosomal dominant spastic paraplegia type 73 ORPHA:444099

Organism: Homo sapiens
Source: Enrichr library Orphanet Augmented 2021
Set type: genes associated with a disease
Resource: http://www.orphadata.org/

Genes (101):
ABCG4, ABI2, ACTL6B, ADCYAP1R1, APLP1, ARNT2, ASTN1, ATCAY, BRINP1, BRSK1, C11orf87, C14orf132, CACNA1B, CACNG7, CELF5, CEND1, CLIP3, CNTN2, COL11A1, CPT1C, CRMP1, CSMD2, DCLK1, DCX, DENND2A,
DNAJC18, DNM1, DPYSL5, EFR3B, ELAVL3, FAT3, FMN2, FSD1, GAL3ST3, GALNT16, GAP43, GDAP1L1, GPR173, GRIA1, IL17RD, INA, INSYN1, ISLR2, KCNQ2, KCTD16, KIF5A, LHFPL4, LRCH2, LRRC49, MAGEL2,
MAGI2, MAP1B, MEIS3, MMP16, NACAD, NALF1, NAV1, NCAN, NDRG4, NEFM, NFASC, NLGN1, NOVA1, NOVA2, NTM, NYAP1, OPCML, PAK3, PCDH10, PIANP, PNMA2, PNMA8A, PRRT2, PURG, REEP2,
RND2, RUNX1T1, SHC3, SOX11, SPRED3, ST8SIA3, STMN2, SULT4A1, SV2A, SYT1, SYT14, TCEAL7, TLCD3B, TLCD5, TMEFF1, TMEFF2, TMEM130, TMEM132B, TMEM151B, TMEM179, TMEM35A, TMEM59L, TYRO3, UNC13A, WNK3,
ZDHHC22
